# GOCC_NURF_COMPLEX

Organism: Mus musculus
Source: MSigDB 2026.2.Mm, GO cellular component

NURF complex

Members (7):
- Smarca5 (SNF2 related chromatin remodeling ATPase 5)
- Smarca1 (SNF2 related chromatin remodeling ATPase 1)
- Bptf (bromodomain PHD finger transcription factor)
- Rbbp7 (retinoblastoma binding protein 7, chromatin remodeling factor)
- Hmgxb4 (HMG box domain containing 4)
- Bacc1 (BPTF associated chromatin complex component 1)
- Rbbp4 (retinoblastoma binding protein 4, chromatin remodeling factor)

Exact source: GO:0016589
